Organism: Saccharomyces cerevisiae S288C
Source: Saccharomyces Genome Database phenotype annotations

Genes whose perturbation gives this phenotype (1):
- TRM8 (tRNA (guanine46-N7)-methyltransferase): null, classical genetics, elevated temperature (37°C), levels of tRNA(Val)AAC in the null mutant reduced to 10% after a 5 hr shift to 37°C in the presence  PMID:38716877

Phenotype: RNA accumulation: decreased (5-fluorouracil)
Parent terms: is a RNA accumulation: decreased
